# hepatitis C

Organism: Homo sapiens
Source: DISEASES (Jensen lab), experiments channel; confidence from 1 to 5

A viral hepatitis that results in inflammation located in liver, has material basis in hepatitis C virus (Hepacivirus hominis), which is transmitted by blood from an infected person enters the body of an uninfected person. The infection has symptom fever, has symptom fatigue, has symptom loss of appetite, has symptom nausea, has symptom vomiting, has symptom abdominal pain, has symptom clay-colored bowel movements, has symptom joint pain, and has symptom jaundice.

Genes annotated directly: confidence 2, TIGA (21):
HLA-DQA2, NCCRP1, SYCN, IFNL1, UBOX5, SLC4A11, LZTS3, DDRGK1, LRFN1, IFNL3, IFNL2, SAMD4B, PAK4, FASTKD5, GMFG, DNAAF9, YWHAH, ITPA, DEPDC5, HLA-DQA1, HLA-DQB2

Identifier: DOID:1883
Synonyms: hepatitis C infection; hepatitis nonA nonB; NANBH; parenterally transmitted non A, non B hepatitis; parenterally-transmitted viral hepatitis, non-A, non-B; PT-NANBH
Parent terms: is a Human Viral Hepatitis; is a Flaviviridae Infections
